GO0004849 uridine kinase activity
Homo sapiens, miEAA, miRWalk GO mature

microRNAs (12):
hsa-miR-361-5p hsa-miR-16-5p hsa-miR-34a-5p hsa-miR-590-3p hsa-miR-192-5p hsa-miR-374b-5p hsa-miR-10a-5p hsa-miR-326 hsa-miR-215-5p hsa-let-7b-5p hsa-miR-484 hsa-miR-26b-5p
